# negative regulation of stress fiber assembly

Organism: Bos taurus
Source: Gene Ontology annotations
Aspect: biological process
Evidence codes: IBA biological aspect of ancestor; IEA electronic annotation; ISS sequence or structural similarity

Any process that stops, prevents, or reduces the frequency, rate or extent of the assembly a stress fiber, a bundle of microfilaments and other proteins found in fibroblasts.

Genes annotated directly (2):
- MYOC (myocilin): involved in, ISS
- RHPN2 (rhophilin Rho GTPase binding protein 2): involved in, IBA

Genes annotated directly: involved in, IEA (9):
INPP5K ARHGEF18 DLC1 WASF2 WAS F11R PHLDB2 CGNL1 PAK2

Identifier: GO:0051497
Synonyms: down-regulation of stress fiber formation
Parent terms: is a negative regulation of actin filament bundle assembly; is a regulation of stress fiber assembly
Regulates: negatively regulates stress fiber assembly
